Organism: Gallus gallus
Source: Gene Ontology annotations
Aspect: molecular function
Evidence codes: IEA electronic annotation

Genes annotated directly (1):
- CRYM (crystallin mu): enables, IEA

GO term: pyrroline-2-carboxylate reductase activity
Catalysis of the reaction: L-proline + NAD(P)+ = 1-pyrroline-2-carboxylate + NAD(P)H + H+.
Identifier: GO:0050241
Parent terms: is a oxidoreductase activity, acting on the CH-NH group of donors, NAD or NADP as acceptor
